Organism: Candida albicans SC5314
Source: Candida Genome Database phenotype annotations (part 2 of 2)

Genes whose perturbation gives this phenotype, continued:
- CAALFM_C703480WA: null, homozygous diploid, classical genetics, solid Spider medium PMID:19779551
- FAD3: null, homozygous diploid, systematic mutation set, solid Spider medium, Morphology (M) score represents relative sizes of central and peripheral regions of colony PMID:20543849
- CHS5: null, homozygous diploid, systematic mutation set, solid Spider medium, Morphology (M) score represents relative sizes of central and peripheral regions of colony PMID:20543849
- NEO1: null, homozygous diploid, systematic mutation set, solid Spider medium, Morphology (M) score represents relative sizes of central and peripheral regions of colony PMID:20543849
- ISW2: null, homozygous diploid, systematic mutation set, YEPD medium at 37 deg C, strongly decreased colony fuzziness and/or peripheral filamentation PMID:20041210
- CAALFM_C103600WA: null, homozygous diploid, systematic mutation set, solid Spider medium, Morphology (M) score represents relative sizes of central and peripheral regions of colony PMID:20543849
- ZCF2: null, homozygous diploid, classical genetics, increased colony wrinkling PMID:22073120
- SFL2: null, homozygous diploid, systematic mutation set, Spider medium, reduced colony wrinkling PMID:20041210
- OFI1: null, homozygous diploid, systematic mutation set, solid Spider medium, Morphology (M) score represents relative sizes of central and peripheral regions of colony PMID:20543849
- FGR3: null, homozygous diploid, systematic mutation set, solid Spider medium, Morphology (M) score represents relative sizes of central and peripheral regions of colony PMID:20543849
- KAR3: null, homozygous diploid, systematic mutation set, solid Spider medium, Morphology (M) score represents relative sizes of central and peripheral regions of colony PMID:20543849
- NDT80: null, homozygous diploid, systematic mutation set, Spider medium, smooth colonies with almost no peripheral filamentation PMID:20041210
- FGR13: null, heterozygous diploid, classical genetics, solid YEPD plus serum, colonies appear striated; heterozygous deletion or transposon insertion PMID:12773383
- BMT8: reduction of function, homozygous diploid, systematic mutation set, 10% serum or Spider media at 37 deg C, transposon insertion is 553 bp upstream of the translational start codon; colonies are smoother than PMID:20141603
- TUP1: null, homozygous diploid, systematic mutation set, multiple different media including YEPD with or without seru, strongly increased colony fuzziness and/or peripheral filamentation PMID:20041210; null, homozygous diploid, classical genetics, filamentous growth within fuzzy, frizzy, and wrinkled colonies PMID:16313617
- CAALFM_C402420CA: null, homozygous diploid, systematic mutation set, 10% serum or Spider media at 37 deg C, colonies are smoother than wild type but mutant is able to form true hyphae under liquid inducing co PMID:20141603
- ZCF8: null, homozygous diploid, classical genetics, increased colony wrinkling PMID:22073120
- CAALFM_C400080CA: null, homozygous diploid, systematic mutation set, solid Spider medium, Morphology (M) score represents relative sizes of central and peripheral regions of colony PMID:20543849
- RGT1: null, homozygous diploid, systematic mutation set, YEPD medium at 42 deg C, strongly decreased colony fuzziness and/or peripheral filamentation PMID:20041210
- CTA26: overexpression, homozygous diploid, classical genetics, Spider medium, expression fails to restore wild-type colony appearance to the tlo mutant PMID:38048294
- VAM6: null, homozygous diploid, systematic mutation set, solid Spider medium, Morphology (M) score represents relative sizes of central and peripheral regions of colony PMID:20543849
- UTR2: null, homozygous diploid, systematic mutation set, solid Spider medium, Morphology (M) score represents relative sizes of central and peripheral regions of colony PMID:20543849
- YPT72: null, homozygous diploid, systematic mutation set, solid Spider medium, Morphology (M) score represents relative sizes of central and peripheral regions of colony PMID:20543849
- MSB2: null, homozygous diploid, systematic mutation set, solid Spider medium, Morphology (M) score represents relative sizes of central and peripheral regions of colony PMID:20543849
- EFG1: null, homozygous diploid, systematic mutation set, Spider medium, smooth colonies with no peripheral filamentation PMID:20041210
- CAALFM_C700340CA: null, homozygous diploid, systematic mutation set, solid Spider medium, Morphology (M) score represents relative sizes of central and peripheral regions of colony PMID:20543849
- CAALFM_C103920CA (palmitoyltransferase): null, homozygous diploid, systematic mutation set, solid Spider medium, Morphology (M) score represents relative sizes of central and peripheral regions of colony PMID:20543849
- CHT2 (GPI-linked chitinase CHT2): null, homozygous diploid, classical genetics, solid Spider medium PMID:19779551
- PPG1 (putative serine/threonine-protein kinase): null, homozygous diploid, systematic mutation set, solid Spider medium, Morphology (M) score represents relative sizes of central and peripheral regions of colony PMID:20543849
- GPA2: null, homozygous diploid, systematic mutation set, solid Spider medium, Morphology (M) score represents relative sizes of central and peripheral regions of colony PMID:20543849
- MAC1: null, homozygous diploid, systematic mutation set, YEPD medium at 42 deg C, or YEPD plus serum at 37 deg C, strongly decreased colony fuzziness and/or peripheral filamentation PMID:20041210
- HAL9: null, homozygous diploid, classical genetics, decreased colony wrinkling PMID:22073120
- ZCF39: null, homozygous diploid, classical genetics, increased colony wrinkling PMID:22073120
- ECM14: null, homozygous diploid, systematic mutation set, solid Spider medium, Morphology (M) score represents relative sizes of central and peripheral regions of colony PMID:20543849
- BRG1: null, homozygous diploid, systematic mutation set, Spider medium, smooth colonies with no peripheral filamentation PMID:20041210; null, homozygous diploid, systematic mutation set, solid Spider medium, Morphology (M) score represents relative sizes of central and peripheral regions of colony PMID:20543849
- MED3: null, homozygous diploid, classical genetics, rougher texture to colonies PMID:38048294
- SMI1: null, homozygous diploid, systematic mutation set, solid Spider medium, Morphology (M) score represents relative sizes of central and peripheral regions of colony PMID:20543849
- RCY1 (Rcy1p): null, homozygous diploid, systematic mutation set, solid Spider medium, Morphology (M) score represents relative sizes of central and peripheral regions of colony PMID:20543849
- CAC2: null, homozygous diploid, classical genetics, higher colony wrinkling than wild-type at both 30 deg and 37 deg PMID:36855815
- RGS2: null, homozygous diploid, systematic mutation set, solid Spider medium, Morphology (M) score represents relative sizes of central and peripheral regions of colony PMID:20543849
- PHO81: null, homozygous diploid, systematic mutation set, solid Spider medium, Morphology (M) score represents relative sizes of central and peripheral regions of colony PMID:20543849
- RAD54: null, homozygous diploid, classical genetics, mutant colonies have wrinkled appearance whereas wild-type colonies are smooth PMID:21951709
- CAALFM_CR03260WA: null, homozygous diploid, systematic mutation set, 10% serum or Spider media at 37 deg C, colonies are smoother than wild type but mutant is able to form true hyphae under liquid inducing co PMID:20141603
- ZCF10: null, homozygous diploid, classical genetics, decreased colony wrinkling PMID:22073120
- STT4: null, homozygous diploid, systematic mutation set, solid Spider medium, Morphology (M) score represents relative sizes of central and peripheral regions of colony PMID:20543849
- RTK1: null, homozygous diploid, systematic mutation set, solid Spider medium, Morphology (M) score represents relative sizes of central and peripheral regions of colony PMID:20543849
- UBR1: null, homozygous diploid, systematic mutation set, solid Spider medium, Morphology (M) score represents relative sizes of central and peripheral regions of colony PMID:20543849
- GLO3: null, homozygous diploid, systematic mutation set, solid Spider medium, Morphology (M) score represents relative sizes of central and peripheral regions of colony PMID:20543849
- CAALFM_CR06040WA: null, homozygous diploid, systematic mutation set, solid Spider medium, Morphology (M) score represents relative sizes of central and peripheral regions of colony PMID:20543849
- TLO11: overexpression, homozygous diploid, classical genetics, Spider medium, expression fails to restore wild-type colony appearance to the tlo mutant PMID:38048294
- CLB4: null, homozygous diploid, systematic mutation set, solid Spider medium, Morphology (M) score represents relative sizes of central and peripheral regions of colony PMID:20543849
- ROB1: null, homozygous diploid, systematic mutation set, Spider medium, smooth colonies with no peripheral filamentation PMID:20041210; null, homozygous diploid, classical genetics, decreased colony wrinkling PMID:22073120
- CEK1: null, homozygous diploid, systematic mutation set, solid Spider medium, Morphology (M) score represents relative sizes of central and peripheral regions of colony PMID:20543849
- LYS14: null, homozygous diploid, classical genetics, decreased colony wrinkling PMID:22073120
- SSN6: null, homozygous diploid, systematic mutation set, Spider medium, enhanced colony wrinkling PMID:20041210
- CCN1: null, homozygous diploid, systematic mutation set, solid Spider medium, Morphology (M) score represents relative sizes of central and peripheral regions of colony PMID:20543849
- RBD1: null, homozygous diploid, systematic mutation set, solid Spider medium, Morphology (M) score represents relative sizes of central and peripheral regions of colony PMID:20543849
- ZCF6: null, homozygous diploid, classical genetics, increased colony wrinkling PMID:22073120
- VPS52: null, homozygous diploid, systematic mutation set, 10% serum or Spider media at 37 deg C, colonies are smooth PMID:20141603
- CAALFM_CR05030WA: null, homozygous diploid, systematic mutation set, solid Spider medium, Morphology (M) score represents relative sizes of central and peripheral regions of colony PMID:20543849
- HST7: null, homozygous diploid, systematic mutation set, solid Spider medium, Morphology (M) score represents relative sizes of central and peripheral regions of colony PMID:20543849
- ZCF27: null, homozygous diploid, systematic mutation set, solid Spider medium, Morphology (M) score represents relative sizes of central and peripheral regions of colony PMID:20543849
- ZCF29: null, homozygous diploid, classical genetics, decreased colony wrinkling PMID:22073120
- CAALFM_C302760CA: null, homozygous diploid, classical genetics, solid Spider medium PMID:19779551
- CAALFM_C201450CA: null, homozygous diploid, systematic mutation set, solid Spider medium, Morphology (M) score represents relative sizes of central and peripheral regions of colony PMID:20543849
- SHE3: null, homozygous diploid, classical genetics, serum-containing or Spider media PMID:19779551
- ZRC1: null, homozygous diploid, classical genetics, solid Spider medium PMID:19779551; null, homozygous diploid, systematic mutation set, solid Spider medium, Morphology (M) score represents relative sizes of central and peripheral regions of colony PMID:20543849
- NRG1: null, homozygous diploid, systematic mutation set, multiple different media including YEPD with or without seru, strongly increased colony fuzziness and/or peripheral filamentation PMID:20041210; null, homozygous diploid, classical genetics, solid YPD at 25 deg C, wrinkled colonies PMID:11532938; null, homozygous diploid, systematic mutation set, solid Spider medium, Morphology (M) score represents relative sizes of central and peripheral regions of colony PMID:20543849
- CAALFM_C403780CA: null, homozygous diploid, systematic mutation set, 10% serum or Spider media at 37 deg C, colonies are smoother than wild type but mutant is able to form true hyphae under liquid inducing co PMID:20141603
- BAS1: null, homozygous diploid, systematic mutation set, Spider medium, reduced colony wrinkling PMID:20041210
- PEP7: null, homozygous diploid, systematic mutation set, solid Spider medium, Morphology (M) score represents relative sizes of central and peripheral regions of colony PMID:20543849
- SIN3 (transcriptional regulator): null, homozygous diploid, systematic mutation set, solid Spider medium, Morphology (M) score represents relative sizes of central and peripheral regions of colony PMID:20543849
- TSC11: null, homozygous diploid, systematic mutation set, solid Spider medium, Morphology (M) score represents relative sizes of central and peripheral regions of colony PMID:20543849
- STE11: null, homozygous diploid, systematic mutation set, solid Spider medium, Morphology (M) score represents relative sizes of central and peripheral regions of colony PMID:20543849
- ADR1: null, homozygous diploid, systematic mutation set, solid Spider medium, Morphology (M) score represents relative sizes of central and peripheral regions of colony PMID:20543849
- SNT1: null, homozygous diploid, systematic mutation set, solid Spider medium, Morphology (M) score represents relative sizes of central and peripheral regions of colony PMID:20543849
- EMP24: null, homozygous diploid, systematic mutation set, solid Spider medium, Morphology (M) score represents relative sizes of central and peripheral regions of colony PMID:20543849
- KRE5 (Kre5p): null, homozygous diploid, systematic mutation set, solid Spider medium, Morphology (M) score represents relative sizes of central and peripheral regions of colony PMID:20543849
- CAALFM_C500580WA: null, homozygous diploid, systematic mutation set, solid Spider medium, Morphology (M) score represents relative sizes of central and peripheral regions of colony PMID:20543849
- RCA1: null, homozygous diploid, systematic mutation set, Spider medium at 30 deg C, strongly increased colony fuzziness and/or peripheral filamentation PMID:20041210
- SWI4: null, homozygous diploid, systematic mutation set, YEPD plus serum medium at 37 deg C or Lee's medium pH 6.8 at, strongly decreased colony fuzziness and/or peripheral filamentation PMID:20041210
- CAALFM_C404090CA (calnexin): null, homozygous diploid, systematic mutation set, solid Spider medium, Morphology (M) score represents relative sizes of central and peripheral regions of colony PMID:20543849
- RDI1: null, homozygous diploid, systematic mutation set, solid Spider medium, Morphology (M) score represents relative sizes of central and peripheral regions of colony PMID:20543849
- TEC1: null, homozygous diploid, systematic mutation set, YEPD medium at 42 deg C, strongly decreased colony fuzziness and/or peripheral filamentation PMID:20041210; null, homozygous diploid, systematic mutation set, Lee's medium pH 6.8 at 37 deg C, strongly decreased colony fuzziness and/or peripheral filamentation PMID:20041210
- GZF3: null, homozygous diploid, systematic mutation set, Spider medium at 30 deg C, increased colony wrinkling and reduced peripheral filamentation PMID:20041210; null, homozygous diploid, systematic mutation set, solid Spider medium, Morphology (M) score represents relative sizes of central and peripheral regions of colony PMID:20543849
- CAS5: null, homozygous diploid, systematic mutation set, Spider medium at 30 deg C, strongly increased colony wrinkling and reduced peripheral filamentation PMID:20041210; null, homozygous diploid, systematic mutation set, solid Spider medium, Morphology (M) score represents relative sizes of central and peripheral regions of colony PMID:20543849
- GRR1: null, homozygous diploid, systematic mutation set, solid Spider medium, Morphology (M) score represents relative sizes of central and peripheral regions of colony PMID:20543849
- SAP30: null, homozygous diploid, classical genetics, colonies are wrinkled PMID:19675652
- KIS1: null, homozygous diploid, systematic mutation set, solid Spider medium, Morphology (M) score represents relative sizes of central and peripheral regions of colony PMID:20543849
- APM1: null, homozygous diploid, systematic mutation set, solid Spider medium, Morphology (M) score represents relative sizes of central and peripheral regions of colony PMID:20543849
- PEP8: null, homozygous diploid, systematic mutation set, solid Spider medium, Morphology (M) score represents relative sizes of central and peripheral regions of colony PMID:20543849
- SIT4: null, homozygous diploid, systematic mutation set, solid Spider medium, Morphology (M) score represents relative sizes of central and peripheral regions of colony PMID:20543849
- UBR2: null, homozygous diploid, systematic mutation set, solid Spider medium, Morphology (M) score represents relative sizes of central and peripheral regions of colony PMID:20543849
- CFL11: null, homozygous diploid, systematic mutation set, solid Spider medium, Morphology (M) score represents relative sizes of central and peripheral regions of colony PMID:20543849
- CAC1: null, homozygous diploid, classical genetics, higher colony wrinkling than wild-type at both 30 deg and 37 deg PMID:36855815
- FGR15: null, homozygous diploid, systematic mutation set, Spider medium, strongly increased colony wrinkling PMID:20041210
- ZCF16: null, homozygous diploid, classical genetics, increased colony wrinkling PMID:22073120
- CAALFM_C505210WA: null, homozygous diploid, systematic mutation set, solid Spider medium, Morphology (M) score represents relative sizes of central and peripheral regions of colony PMID:20543849
- CAALFM_C114190CA: null, homozygous diploid, systematic mutation set, 10% serum or Spider media at 37 deg C, colonies are smoother than wild type but mutant is able to form true hyphae under liquid inducing co PMID:20141603
- MNT1: null, homozygous diploid, systematic mutation set, solid Spider medium, Morphology (M) score represents relative sizes of central and peripheral regions of colony PMID:20543849
- PEX13: null, homozygous diploid, systematic mutation set, solid Spider medium, Morphology (M) score represents relative sizes of central and peripheral regions of colony PMID:20543849
- CAALFM_C209570CA: null, homozygous diploid, systematic mutation set, solid Spider medium, Morphology (M) score represents relative sizes of central and peripheral regions of colony PMID:20543849
- TEA1: null, homozygous diploid, classical genetics, decreased colony wrinkling PMID:22073120
- CAALFM_C701950WA: null, homozygous diploid, systematic mutation set, solid Spider medium, Morphology (M) score represents relative sizes of central and peripheral regions of colony PMID:20543849
- ZFU2: null, homozygous diploid, classical genetics, increased colony wrinkling PMID:22073120

Phenotype: colony appearance: abnormal
The appearance of colonies of cells growing on a solid substrate.
